MP:0004780 abnormal surfactant secretion
Mus musculus, Enrichr library MGI Mammalian Phenotype 2017

Set type: genes associated with a phenotype

Genes (18):
Abca12 Abca3 Abcg1 Cited2 Cyp1a2 Epas1 Foxf1 Hoxa5 Hspa5 Lyz1 Ndst1 Nos3 Nr3c1 Prop1 Ptges3 Rab38 Sftpb Sftpd
